Organism: Homo sapiens
Source: ChEA3 tissue library, retina
Content: genes co-expressed with the factor in samples of this tissue

Co-expressed genes (300):
SPATA31E1 TPH1 SPRR2F TPRX1 TFF1 RP11-304C16.3 AP1B1P2 ATP5F1BP1 RP11-304C16.2 OR4D5 OR6M3P C2orf69P1 RP11-438F14.10 RAC1P9 RP4-580O19.2 LHX8 ATP5PBP7 RP6-29D12.3 VN1R76P RP11-451J24.1 AC079305.5 RPS15AP25 RP11-249C24.12 RP11-543E8.2 RPS15AP9
RP11-759L5.2 OR10G9 VDAC1P10 ZNF723 ZNF729 RP11-329A14.2 PGAM1P2 RPL7P5 RPS23P7 MTND4LP21 BIRC8 ARL2BPP2 RP3-406A7.1 AC108039.1 TRPC5OS AC099535.4 ZNF680P1 RAD23BP2 RP11-1180F24.3 ASS1P6 RP11-672L10.5 AC092170.1 AC068137.13 AC006445.6 FRG1
BRWD1P1 KCNT2 RPL34P33 POTEJ RP11-524L6.2 RPSAP28 RP11-538P18.1 AC011155.1 CYCSP48 TMEM225 AC010492.2 ARL6IP1P1 RP11-392C20.1 ZNF676 COX5BP1 RP11-28P17.3 RP11-347C18.1 RPL17P51 C1DP2 RP11-352B15.5 SLC25A5P8 CCNQP2 OR13H1 AC114755.4 TNPO1P2
SNRPGP8 INSM2 RP11-315O8.1 RP11-301G21.1 AC004920.2 TOMM20P2 RPL19P14 RP11-571E6.1 RPS8P3 CTD-3093M3.1 PPEF1 RP11-147K6.2 ATP6V1E1P1 SDC4P RP3-352A20.1 TRPC5 RPS4XP17 ATP5MC2P1 OR10G8 TRIM34 XTBD1P1 BNIP3P36 MTCL1P1 RP4-803A2.1 WDFY2
RP11-408E1.1 KRT89P GAPDHP51 ST6GALNAC5 IGDCC3 RPS4XP21 SUMO1P2 IMPDH1P11 RPS17P11 RP6-218J18.2 CTC-661I16.2 SGCD OR2T10 RPL21P6 AC079112.1 CCNQP3 RP11-967K21.2 AC104389.31 TEX14 OR2G6 KB-1205A7.1 RP5-1050K3.3 ZNF98 IGLVI-20 RARRES2P10
RP11-299H22.4 TUBB4BP5 VN1R69P MT1P3 MTRNR2L13 GS1-466O4.5 RARRES2P7 RP1-146I3.1 RP11-101B14.1 MSH6 AC087651.1 AGGF1P7 AC002523.1 OR10S1 RP13-75G22.1 RP11-59O2.1 OR10G4 RP11-107C16.2 EYA2 RP11-983C2.1 RP13-177J6.3 RPL36AP6 DUXAP6 RP11-129H15.4 CTC-308K20.4
C2orf69P2 RP11-109P14.8 TUBB4BP7 RPL36AP35 PPP6R2P1 AMY1A MNX1 TBCAP1 CENPF DPP10 AC009502.1 AKAP13 GPLD1 GAPDHP54 RPS7P6 RP1-50A13.1 RPSAP31 EIF5P1 RP11-1217F2.1 RP11-716A19.3 ZFYVE9P1 RP11-313E4.1 THRB RP11-26F2.2 CHCHD3P1
PTMAP8 OR1AA1P ARSF RP11-369J21.11 RP11-467N20.7 ELOVL2 SSTR2 VDAC1P2 RP11-92C4.4 MYH10 AC092573.2 GAPDHP63 CHRNA1 BNIP3P30 TJP3 RP11-204K16.1 KIAA1586 RP1-154J13.2 AC000077.2 CTA-714B7.4 RP1-101G11.2 DHX57 ALDH7A1P3 FANCL MTRNR2L3
RP11-183C12.1 RP1-136J15.5 ZNF257 ZNF184 ISL2 RP11-3J11.1 ZNF99 RPLP1P11 RP11-416L21.2 QRFPR RP11-763B22.7 RP11-275A14.1 TET3 KCNS2 NFYA ZAP70 TAF1B NPM1P43 RP4-724P12.1 RP11-166J22.1 NKX6-1 AMYP1 SYCP2L CTB-158E9.2 GVINP2
GAPDHP46 COX11P1 AC017079.3 CTSL3P NPHS1 RP11-560G2.2 P2RY10BP CTB-23I7.2 SUCLA2P3 DEK SLC2A2 RP1-154J13.3 SALL1 RP11-145O15.2 CDV3P1 HSPA1B RP5-945F2.1 ATL2 RP11-472F19.1 RP13-347D8.1 PRPS1P1 TP53TG3HP ZSCAN12 RP11-299H22.3 HOXC4
USP49 SYK MCM3 MSH2 RP5-837J1.1 HELLS RPSAP23 FANCE NOS1AP NF1P3 GPC5 RP11-369G6.2 CTB-56J15.1 IGFBPL1 CPSF3 UBBP1 ZNF669 PHOX2A SNRPCP8 RP11-76H14.5 MRM3P2 GCFC2 RP11-963H1.1 GJA6P ATG16L2
TBC1D3F HLA-DRB8 OR5AW1P CDKAL1 VTA1P2 JARID2 DUSP22 CDC5L ACTR3P3 GPR50 AMBN MRS2 RP11-305L7.5 ZNF679 PCDHA1 ZNF451 ZNF560 ZNF730 NF1P12 RBP4 TNXA ZSCAN16 PPIL1P1 IPO9 FTH1P5

Transcription factor: LHX5 (LIM homeobox 5)
